GO term: L-ornithine import across plasma membrane
Species: Gallus gallus
Database: Gene Ontology annotations
Description: The directed movement of L-ornithine from outside of a cell, across the plasma membrane and into the cytosol.
Identifier: GO:0097640
Synonyms: L-ornithine import into cell
Parent terms: is a amino acid import across plasma membrane; is a L-ornithine transmembrane transport
Aspect: biological process
Evidence codes: IEA electronic annotation

Genes annotated directly (1):
- SLC7A3 (solute carrier family 7 member 3): involved in, IEA
